Disease: Disorder of fatty acid metabolism
Species: Homo sapiens
Database: DisGeNET, all sources
UMLS: C0268634
Class: Disease or Syndrome

Score 0.1 to 0.3 (2):
CPT1A HSD17B4

Score below 0.1, mostly text-mined (4):
ACADM, PFKM, PGAM2, SCN4A
